Organism: Sus scrofa
Source: Gene Ontology annotations
Aspect: biological process
Evidence codes: IBA biological aspect of ancestor; IEA electronic annotation

Genes annotated directly (1):
- SLC17A3 (solute carrier family 17 member 3): involved in, IBA; IEA

Genes annotated directly: involved in, IEA (7):
- SLC17A4 (solute carrier family 17 member 4)
- SLC22A13 (solute carrier family 22 member 13)
- SLC29A2 (solute carrier family 29 member 2)
- SLC2A9 (solute carrier family 2 member 9)
- SLC22A12 (solute carrier family 22 member 12)
- SLC23A1 (solute carrier family 23 member 1)
- ABCG2A (ATP binding cassette subfamily G member 2A)

GO term: urate transport
The directed movement of urate into, out of or within a cell, or between cells, by means of some agent such as a transporter or pore.
Identifier: GO:0015747
Synonyms: urate transmembrane transport; uric acid transport
Parent terms: is a nitrogen compound transport
